# branching morphogenesis of an epithelial tube

Organism: Homo sapiens
Source: Harmonizome dataset GO Biological Process Annotations
Set type: biological process
Association: gene-biological process associations from curated gene annotations
Measurement: association by literature curation

The process in which the anatomical structures of branches in an epithelial tube are generated and organized. A tube is a long hollow cylinder. (Gene Ontology, GO_0048754)

Genes (139):
MED1, KDR, SOX9, WNT1, NOTCH1, EGF, PHB2, WNT5A, LRP5, BMP2, CSF1, FAT4, PKD2, NRP1, MYCN, EDNRA, BTRC, PAX2, LAMA1, SEMA5A, DDR1, EYA1, FGF8, IGF1, SOX2,
MMP14, HOXD11, FOXC2, B4GALT1, GDF7, NKX2-1, PGF, RDH10, IHH, WNT4, CTNNBIP1, CTSZ, TBX20, GDNF, GBX2, HOXA5, PKD1, HNF1B, RSPO2, DICER1, DLL4, VEGFA, ILK, PXN, RBM15,
ENG, ESR1, NRARP, CXCL12, NOTCH4, SIX1, GDF2, HHIP, WNT6, LHX1, LAMA5, TGFB1, DLG1, LRP6, PAK1, FOXA2, MYC, CXCR4, GLI2, MKS1, STK4, SFRP2, CTNNB1, AREG, CD44,
HOXA11, HHEX, SEMA3E, RASIP1, ETV4, TIMELESS, ACVR1, CLIC4, DCHS1, NKX3-1, GNA13, NFATC4, PTCH1, NCOA3, DAG1, PSPN, SHH, SRC, LEF1, PLXND1, PPP1CA, PITX2, FGF10, AGT, ADAMTS16,
GZF1, SRF, BMP4, SLIT2, MSX2, GREM1, FOXF1, NPNT, WT1, SMAD4, NRAS, TGFBR2, EPHA2, WNT9B, KRAS, NFATC3, GLI3, CITED1, PBX1, FGF2, COL4A1, CCL11, TBX3, MET, BMP7,
GPC3, PGR, SLC12A2, VDR, SALL1, TCF21, FOXA1, BCL2, PAX8, EDN1, DLG5, PML, FLT1, HRAS

Link: http://amigo.geneontology.org/amigo/term/GO:0048754
